microRNA set: glyoxylate catabolic process (GO:0009436)
Species: Homo sapiens
Database: miEAA, GO Annotations indirect mature

microRNAs (63):
hsa-miR-1273h-5p, hsa-miR-1288-5p, hsa-miR-1321, hsa-miR-149-3p, hsa-miR-1827, hsa-miR-1910-3p, hsa-miR-30b-3p, hsa-miR-30c-1-3p, hsa-miR-30c-2-3p, hsa-miR-3122, hsa-miR-3162-5p, hsa-miR-3190-5p, hsa-miR-335-5p, hsa-miR-3606-5p, hsa-miR-3672, hsa-miR-3689a-3p, hsa-miR-3689b-3p, hsa-miR-3689c, hsa-miR-3913-5p, hsa-miR-3926, hsa-miR-3929, hsa-miR-433-5p, hsa-miR-4433a-3p, hsa-miR-4478, hsa-miR-450a-1-3p,
hsa-miR-4514, hsa-miR-4649-3p, hsa-miR-4692, hsa-miR-4722-5p, hsa-miR-4728-5p, hsa-miR-4739, hsa-miR-4756-5p, hsa-miR-4768-3p, hsa-miR-4786-5p, hsa-miR-485-5p, hsa-miR-5186, hsa-miR-548s, hsa-miR-606, hsa-miR-6089, hsa-miR-6511a-5p, hsa-miR-6513-5p, hsa-miR-665, hsa-miR-6735-3p, hsa-miR-6760-5p, hsa-miR-6771-3p, hsa-miR-6779-5p, hsa-miR-6780a-5p, hsa-miR-6785-5p, hsa-miR-6788-5p, hsa-miR-6799-5p,
hsa-miR-6808-5p, hsa-miR-6849-3p, hsa-miR-6864-3p, hsa-miR-6883-5p, hsa-miR-6884-5p, hsa-miR-6888-5p, hsa-miR-6893-5p, hsa-miR-7106-5p, hsa-miR-7160-5p, hsa-miR-769-5p, hsa-miR-887-5p, hsa-miR-92a-3p, hsa-miR-940
